Organism: Bos taurus
Source: Gene Ontology annotations
Aspect: biological process
Evidence codes: IBA biological aspect of ancestor; ISS sequence or structural similarity

Genes annotated directly (3):
- NAA50 (N-alpha-acetyltransferase 50, NatE catalytic subunit): involved in, ISS
- SGO1 (shugoshin 1): involved in, IBA
- SGO2 (shugoshin 2): involved in, IBA

GO term: mitotic sister chromatid cohesion, centromeric
The cell cycle process in which centromeres of sister chromatids are joined during mitosis.
Identifier: GO:0071962
Synonyms: centromeric mitotic sister chromatin cohesion; mitotic sister chromatid cohesion at centromere; sister chromatid cohesion at centromere at mitosis
Parent terms: is a mitotic sister chromatid cohesion; is a centromeric sister chromatid cohesion
